# FAM167A-AS1

Organism: Homo sapiens
Source: Enrichr library lncHUB lncRNA Co-Expression
Set type: genes whose expression correlates most with the named gene across public RNA-seq samples
Resource: https://amp.pharm.mssm.edu/lnchub/

Genes (100):
- SPMIP7 (sperm microtubule inner protein 7)
- FGF22 (fibroblast growth factor 22)
- TCL1A (TCL1 family AKT coactivator A)
- SDR42E2 (short chain dehydrogenase/reductase family 42E, member 2)
- VPREB3 (V-set pre-B cell surrogate light chain 3)
- B3GAT2 (beta-1,3-glucuronyltransferase 2)
- IL40 (interleukin 40)
- KBTBD8 (kelch repeat and BTB domain containing 8)
- GFAP (glial fibrillary acidic protein)
- BORCS8-MEF2B (BORCS8-MEF2B readthrough)
- GRHPR (glyoxylate and hydroxypyruvate reductase)
- HEPN1 (hepatocellular carcinoma, down-regulated 1)
- GRAPL (GRB2 related adaptor protein like)
- PTPRCAP (protein tyrosine phosphatase receptor type C associated protein)
- RGS9 (regulator of G protein signaling 9)
- DTNBP1 (dystrobrevin binding protein 1)
- TLR9 (toll like receptor 9)
- P2RX5 (purinergic receptor P2X 5)
- LILRA4 (leukocyte immunoglobulin like receptor A4)
- LIX1 (limb and CNS expressed 1)
- CD79A (CD79a molecule)
- SLC25A19 (solute carrier family 25 member 19)
- NME8 (NME/NM23 family member 8)
- CAMP (cathelicidin antimicrobial peptide)
- CLECL1 (C-type lectin like 1)
- SPIB (Spi-B transcription factor)
- NIBAN3 (niban apoptosis regulator 3)
- LRP2BP (LRP2 binding protein)
- HEPACAM (hepatic and glial cell adhesion molecule)
- RFX4 (regulatory factor X4)
- MYO7A (myosin VIIA)
- PRDM15 (PR/SET domain 15)
- IFNW1 (interferon omega 1)
- CLEC17A (C-type lectin domain containing 17A)
- DYNLT5 (dynein light chain Tctex-type family member 5)
- TNFRSF17 (TNF receptor superfamily member 17)
- PTF1A (pancreas associated transcription factor 1a)
- CD72 (CD72 molecule)
- TSC22D4 (TSC22 domain family member 4)
- STAG3 (STAG3 cohesin complex component)
- NFKBID (NFKB inhibitor delta)
- NLRP11 (NLR family pyrin domain containing 11)
- LRRC34 (leucine rich repeat containing 34)
- IL4 (interleukin 4)
- IFNA21 (interferon alpha 21)
- HLA-DOB (major histocompatibility complex, class II, DO beta)
- ELL3 (elongation factor for RNA polymerase II 3)
- SMIM18 (small integral membrane protein 18)
- KLHL6 (kelch like family member 6)
- FCRL2 (Fc receptor like 2)
- TLR10 (toll like receptor 10)
- SLC25A53 (solute carrier family 25 member 53)
- PLEKHB1 (pleckstrin homology domain containing B1)
- CD19 (CD19 molecule)
- GTSF1L (gametocyte specific factor 1 like)
- CFAP52 (cilia and flagella associated protein 52)
- CD79B (CD79b molecule)
- LTA (lymphotoxin alpha)
- IL17D (interleukin 17D)
- FMN2 (formin 2)
- IFNA4 (interferon alpha 4)
- GABRG1 (gamma-aminobutyric acid type A receptor subunit gamma1)
- GRAP (GRB2 related adaptor protein)
- CNR2 (cannabinoid receptor 2)
- CD83 (CD83 molecule)
- PSMA8 (proteasome 20S subunit alpha 8)
- MEIOSIN (meiosis initiator)
- BLK (BLK proto-oncogene, Src family tyrosine kinase)
- C10orf105 (chromosome 10 open reading frame 105)
- TEX26 (testis expressed 26)
- SH2B2 (SH2B adaptor protein 2)
- CCDC163 (CCDC163 homolog)
- ASZ1 (ankyrin repeat, SAM and basic leucine zipper domain containing 1)
- TNFRSF13C (TNF receptor superfamily member 13C)
- HVCN1 (hydrogen voltage gated channel 1)
- CD27 (CD27 molecule)
- SPATC1 (spermatogenesis and centriole associated 1)
- FEZ1 (fasciculation and elongation protein zeta 1)
- LSM8 (LSM8 homolog, U6 small nuclear RNA associated)
- MEF2B (myocyte enhancer factor 2B)
- SPAG8 (sperm associated antigen 8)
- TTLL9 (tubulin tyrosine ligase like 9)
- RAB41 (RAB41, member RAS oncogene family)
- NFATC1 (nuclear factor of activated T cells 1)
- GCSAM (germinal center associated signaling and motility)
- POU2AF1 (POU class 2 homeobox associating factor 1)
- PYGO1 (pygopus family PHD finger 1)
- ADCY2 (adenylate cyclase 2)
- DTNA (dystrobrevin alpha)
- SHISAL2A (shisa like 2A)
- MIXL1 (Mix paired-like homeobox)
- DTX1 (deltex E3 ubiquitin ligase 1)
- FCRL3 (Fc receptor like 3)
- BCL2A1 (BCL2 related protein A1)
- CTNND2 (catenin delta 2)
- HMHB1 (histocompatibility minor HB-1)
- IFNA17 (interferon alpha 17)
- NCF1 (neutrophil cytosolic factor 1)
- TRIM42 (tripartite motif containing 42)
- EML6 (EMAP like 6)
